Organism: Saccharomyces cerevisiae S288C
Source: Gene Ontology annotations
Aspect: cellular component
Evidence codes: IBA biological aspect of ancestor; IC inferred by curator; IDA direct assay; IEA electronic annotation; IPI physical interaction

Genes annotated directly (53):
- YMR265C (uncharacterized protein): part of, IBA
- SNR64 (ncRNA): part of, IC PMID:10024243
- SNR39 (ncRNA): part of, IPI with NOP56 PMID:10733567; IC PMID:8674114
- SNR18 (ncRNA): part of, IDA PMID:10094313; IPI with NOP56 PMID:10733567; IPI with NOP58 PMID:10733567
- SNR48 (ncRNA): part of, IC PMID:10024243
- NOP1 (rRNA methyltransferase NOP1): part of, IDA PMID:11081632; IPI PMID:12215523; IBA
- SNR68 (ncRNA): part of, IC PMID:10024243
- SNR79 (ncRNA): part of, IC PMID:10024243
- RRP9 (ribosomal RNA-processing protein RRP9): part of, IDA PMID:11081632
- SNR4 (ncRNA): part of, IDA PMID:10094313; IPI with NOP56 PMID:10733567; IPI with NOP58 PMID:10733567; IPI with SNU13 PMID:11081632; 1 more
- SNR65 (ncRNA): part of, IC PMID:10024243
- SNR72 (ncRNA): part of, IC PMID:10024243
- SNR76 (ncRNA): part of, IC PMID:10024243
- SNR63 (ncRNA): part of, IC PMID:10024243; IPI with SNU13 PMID:11081632; IPI with NOP1 PMID:11081632
- SNR75 (ncRNA): part of, IC PMID:10024243
- SNR61 (ncRNA): part of, IC PMID:10024243
- SNR62 (ncRNA): part of, IC PMID:10024243
- SNR70 (ncRNA): part of, IC PMID:10024243
- SNR47 (ncRNA): part of, IC PMID:10024243
- SNR57 (ncRNA): part of, IC PMID:10024243
- SNR51 (ncRNA): part of, IC PMID:10024243
- NOP58 (RNA-processing protein NOP58): part of, IDA PMID:10094313; IPI with SNR4 PMID:10733567; IPI with SNR13 PMID:10733567; IPI with SNR128 PMID:10733567; 9 more
- SNR77 (ncRNA): part of, IC PMID:10024243
- SNR67 (ncRNA): part of, IC PMID:10024243
- SNR24 (ncRNA): part of, IDA PMID:10094313; IPI with NOP56 PMID:10733567; IPI with NOP58 PMID:10733567
- SNR190 (ncRNA): part of, IDA PMID:10094313; IPI with NOP56 PMID:10733567; IPI with NOP58 PMID:10733567; IPI with SNU13 PMID:11081632; 1 more
- SNR59 (ncRNA): part of, IC PMID:10024243
- SNR73 (ncRNA): part of, IC PMID:10024243
- SNR45 (ncRNA): part of, IPI with SNU13 PMID:11081632; IPI with NOP1 PMID:11081632
- SNR55 (ncRNA): part of, IC PMID:10024243
- SNR71 (ncRNA): part of, IC PMID:10024243
- SNR17B (ncRNA): part of, IDA PMID:10094313; IPI with NOP56 PMID:10733567; IPI with NOP58 PMID:10733567
- SNU13 (RNA binding protein SNU13): part of, IDA PMID:11081632; IPI PMID:12215523; IBA
- SNR66 (ncRNA): part of, IC PMID:10024243
- SNR58 (ncRNA): part of, IC PMID:10024243
- SNR41 (ncRNA): part of, IC PMID:10024243; IC PMID:8674114
- SNR13 (ncRNA): part of, IDA PMID:10094313; IPI with NOP56 PMID:10733567; IPI with NOP58 PMID:10733567; IPI with SNU13 PMID:11081632; 1 more
- SNR54 (ncRNA): part of, IC PMID:10024243
- NOP56 (snoRNP complex protein NOP56): part of, IPI with NOP1 PMID:10733567; IPI with SNR4 PMID:10733567; IPI with SNR13 PMID:10733567; IPI with SNR128 PMID:10733567; 10 more
- SNR39B (ncRNA): part of, IC PMID:10024243
- SNR128 (ncRNA): part of, IDA PMID:10094313; IPI with NOP56 PMID:10733567; IPI with NOP58 PMID:10733567; IPI with SNU13 PMID:11081632; 1 more
- SNR60 (ncRNA): part of, IC PMID:10024243
- SNR17A (ncRNA): part of, IDA PMID:10094313; IPI with NOP56 PMID:10733567; IPI with NOP58 PMID:10733567; IDA PMID:11081632
- SNR56 (ncRNA): part of, IC PMID:10024243
- SNR52 (ncRNA): part of, IC PMID:10024243
- SNR78 (ncRNA): part of, IC PMID:10024243
- SNR40 (ncRNA): part of, IC PMID:10024243; IC PMID:8674114
- SNR74 (ncRNA): part of, IC PMID:10024243
- SNR53 (ncRNA): part of, IC PMID:10024243
- SNR87 (ncRNA): part of, IC PMID:16484372
- SNR50 (ncRNA): part of, IC PMID:10024243
- SNR38 (ncRNA): part of, IC PMID:8674114
- SNR69 (ncRNA): part of, IC PMID:10024243

GO term: box C/D methylation guide snoRNP complex
A ribonucleoprotein complex containing a box C/D type RNA that is capable of ribose-2'-O-methylation of target RNAs. Box C/D type RNAs are widespread in eukaryotes and in Archaea, suggesting that an RNA-based guide mechanism for directing specific RNA 2'-O-ribose methylations was present in the common ancestor of Archaea and Eukarya.
Identifier: GO:0031428
Synonyms: box C/D snoRNP ribose 2'-O methylase complex
Parent terms: is a box C/D RNP complex
